# glycerophospholipid phospholipase A1 activity

Organism: Homo sapiens
Source: Gene Ontology annotations
Aspect: molecular function
Evidence codes: IBA biological aspect of ancestor; IDA direct assay; IEA electronic annotation; IMP mutant phenotype; ISS sequence or structural similarity; TAS traceable author statement

Catalysis of the reaction: a 1,2-diacyl-sn-glycero-3-phospholipid + H2O = a 2-acyl-sn-glycero-3-phospholipid + a fatty acid + H+. Note that the substrate has a diacyl group attached to the glycerol group.

Genes annotated directly (16):
- PLA2G4B (phospholipase A2 group IVB): enables, IDA PMID:10358058; TAS; IEA
- PLAAT5 (phospholipase A and acyltransferase 5): enables, IDA PMID:22825852; IEA; IBA
- PLA1A (phospholipase A1 member A): enables, TAS PMID:10196188; TAS; IBA; IEA
- PLA2G4C (phospholipase A2 group IVC): enables, TAS
- PLA2G4F (phospholipase A2 group IVF): enables, TAS; IEA
- PLAAT3 (phospholipase A and acyltransferase 3): enables, IDA PMID:19047760; IDA PMID:22825852; IEA; IBA
- LIPC (lipase C, hepatic type): enables, IDA PMID:12032167; IDA PMID:26193433; IDA PMID:7592706; IEA; 1 more
- PLA2G4E (phospholipase A2 group IVE): enables, TAS; IEA
- PLAAT1 (phospholipase A and acyltransferase 1): enables, IDA PMID:21880860; IDA PMID:22825852; IDA PMID:27623847; IEA; 1 more
- LIPG (lipase G, endothelial type): enables, IDA PMID:10318835; TAS PMID:10318835; IDA PMID:12032167; IEA; 1 more
- PLAAT4 (phospholipase A and acyltransferase 4): enables, IDA PMID:22825852; IEA; IBA
- ABHD3 (abhydrolase domain containing 3, phospholipase): enables, IMP PMID:21926997; TAS; IEA; IBA
- PLA2G15 (phospholipase A2 group XV): enables, IDA PMID:29724779; IDA PMID:30830753; IEA; ISS
- PLAAT2 (phospholipase A and acyltransferase 2): enables, IDA PMID:22825852; IEA; IBA
- LPL (lipoprotein lipase): enables, IDA PMID:12032167; IDA PMID:7592706; IEA; IBA
- PLA2G4D (phospholipase A2 group IVD): enables, TAS; IEA

Genes annotated directly: enables, IEA (5):
ASPG, DDHD1, DDHD2, ABHD16B, PNPLA8

Genes annotated directly: enables, IBA (4):
- PNLIPRP3 (pancreatic lipase related protein 3)
- PNLIPRP1 (pancreatic lipase related protein 1)
- PNLIP (pancreatic lipase)
- PNLIPRP2 (pancreatic lipase related protein 2 (gene/pseudogene))

Identifier: GO:0008970
Parent terms: is a A1-type glycerophospholipase activity
